Organism: Mus musculus
Source: Gene Ontology annotations
Aspect: biological process
Evidence codes: IBA biological aspect of ancestor; IDA direct assay; IEA electronic annotation; IGI genetic interaction; IMP mutant phenotype; ISO sequence orthology

Genes annotated directly (17):
- Chrna10 (cholinergic receptor, nicotinic, alpha polypeptide 10): involved in, ISO
- AU040320 (expressed sequence AU040320): acts upstream of or within, IGI with D130043K22Rik (occurs in brainstem) PMID:29045729; IMP (occurs in brainstem) PMID:29045729 | involved in, IEA
- Usp53 (ubiquitin specific peptidase 53): acts upstream of or within, IMP PMID:26609154 | involved in, IBA
- Abhd12 (abhydrolase domain containing 12): acts upstream of or within, IMP PMID:23297193
- Chrna9 (cholinergic receptor, nicotinic, alpha polypeptide 9): involved in, IMP PMID:19166271; ISO
- Atp8a2 (ATPase, aminophospholipid transporter-like, class I, type 8A, member 2): involved in, IMP PMID:24413176
- Scn11a (sodium channel, voltage-gated, type XI, alpha): involved in, IMP PMID:31534133
- Ucn (urocortin): involved in, IMP PMID:12091910; IMP PMID:12192058
- D130043K22Rik (RIKEN cDNA D130043K22 gene): acts upstream of or within, IGI with AU040320 PMID:29045729; IMP PMID:35419947 | involved in, IEA
- Atoh7 (atonal bHLH transcription factor 7): involved in, IMP PMID:17977745
- Atp1a2 (ATPase, Na+/K+ transporting, alpha 2 polypeptide): involved in, IMP PMID:20936682
- Tacr1 (tachykinin receptor 1): involved in, ISO; IEA
- Otof (otoferlin): involved in, IBA
- Ptn (pleiotrophin): involved in, IMP PMID:16619002; IEA
- Mdk (midkine): involved in, IMP PMID:16619002; IEA
- Kcnq3 (potassium voltage-gated channel, subfamily Q, member 3): acts upstream of or within, IGI with Kcnq3 PMID:23716673; IDA PMID:26312501
- Kcnq2 (potassium voltage-gated channel, subfamily Q, member 2): acts upstream of or within, IGI with Kcnq2 PMID:23716673; IDA PMID:26312501

Genes annotated directly: involved in, IEA (6):
Calb1, Ercc8, Gap43, Kcnc1, Slc26a5, Xpc

Complexes and other annotated entities (1):
- Neuronal nicotinic acetylcholine receptor complex, alpha9-alpha10: involved in, IMP PMID:19166271

Further genes annotated to more specific terms (13):
- Abl2 (ABL proto-oncogene 2, non-receptor tyrosine kinase)
- Cntnap2 (contactin associated protein-like 2)
- Drd2 (dopamine receptor D2)
- Foxp2 (forkhead box P2)
- Htt (huntingtin)
- Neurog1 (neurogenin 1)
- Nrxn1 (neurexin I)
- Nrxn2 (neurexin II)
- Shank3 (SH3 and multiple ankyrin repeat domains 3)
- Slc1a3 (solute carrier family 1 (glial high affinity glutamate transporter), member 3)
- Slitrk6 (SLIT and NTRK-like family, member 6)
- Stra6 (stimulated by retinoic acid gene 6)
- Tifab (TRAF-interacting protein with forkhead-associated domain, family member B)

GO term: response to auditory stimulus
Any process that results in a change in state or activity of a cell or an organism (in terms of movement, secretion, enzyme production, gene expression, etc.) as a result of an auditory stimulus.
Identifier: GO:0010996
Synonyms: response to sound; response to sound stimulus
Parent terms: is a response to mechanical stimulus
Child terms with annotated genes: auditory behavior (14)
